Organism: Homo sapiens
Source: Harmonizome dataset GO Biological Process Annotations 2015
Set type: biological process

Genes (16):
CCDC182, FST, FSHR, ZFP42, BRCA2, ARID5B, LHX8, PITX2, IDH1, SFRP1, LHCGR, WNT4, FANCA, TIPARP, LHX9, COL9A3

Gene set: female gonad development
The process whose specific outcome is the progression of the female gonad over time, from its formation to the mature structure. (Gene Ontology, GO_0008585)
Link: http://amigo.geneontology.org/amigo/term/GO:0008585
